# tRNA-specific adenosine deaminase activity

Organism: Escherichia coli K-12
Source: Gene Ontology annotations
Aspect: molecular function
Evidence codes: IEA electronic annotation

Catalysis of the reaction: adenosine + H2O = inosine + NH4+, in a tRNA molecule.

Genes annotated directly (1):
- tadA (tRNA adenosine(34) deaminase): enables, IEA

Identifier: GO:0008251
Synonyms: tRNA-adenosine deaminase activity
Parent terms: is a adenosine deaminase activity; is a catalytic activity, acting on a tRNA
Child terms with annotated genes: tRNA-specific adenosine-34 deaminase activity (1)
